microRNA set: IL6ST
Species: Homo sapiens
Database: miEAA, NPInter precursor

microRNAs (3):
hsa-mir-148a, hsa-mir-421, hsa-mir-148b
